Organism: Homo sapiens
Source: Gene Ontology annotations
Aspect: biological process
Evidence codes: IEA electronic annotation; ISS sequence or structural similarity

Genes annotated directly (3):
- C1QA (complement C1q A chain): involved in, ISS (occurs in dorsal lateral geniculate nucleus); IEA
- C3 (complement C3): involved in, ISS (occurs in dorsal lateral geniculate nucleus); IEA
- ITGAM (integrin subunit alpha M): involved in, ISS (occurs in dorsal lateral geniculate nucleus; occurs in neuron projection; results in maturation of retinal ganglion cell; occurs in post-embryonic organism)

GO term: vertebrate eye-specific patterning
Early postnatal vertebrate developmental process, during which axons of retinal ganglion cells (RGCs), transmitting overlapping inputs from both eyes, segregate into distinct eye-specific non-overlapping regions in the dorsal lateral geniculate nucleus (dLGN) of the thalamus.
Identifier: GO:0150064
Synonyms: vertebrate eye-specific segregation
Parent terms: is a regionalization; part of central nervous system development; part of visual system development
